# negative regulation of nephron tubule epithelial cell differentiation

Organism: Macaca mulatta
Source: Gene Ontology annotations
Aspect: biological process
Evidence codes: IEA electronic annotation

Any process that decreases the frequency, rate or extent of nephron tubule epithelial cell differentiation.

Genes annotated directly (1):
- OSR1 (odd-skipped related transcription factor 1): involved in, IEA

Further genes annotated to more specific terms (1):
STAT1

Identifier: GO:0072183
Parent terms: is a regulation of nephron tubule epithelial cell differentiation; is a negative regulation of kidney development; is a negative regulation of epithelial cell differentiation involved in kidney development
Regulates: negatively regulates nephron tubule epithelial cell differentiation
Child terms with annotated genes: negative regulation of metanephric nephron tubule epithelial cell differentiation (1)
